TG(22:2(13Z,16Z)/18:1(9Z)/20:5(5Z,8Z,11Z,14Z,17Z))
Homo sapiens, Harmonizome dataset HMDB Metabolites of Enzymes

Link: http://www.hmdb.ca/metabolites/HMDB54447
Set type: metabolite
Association: protein-metabolite associations by manual literature curation
Measurement: association by literature curation

Genes (34):
APOA1, APOA4, APOA5, APOB, APOC3, APOE, CD36, CEL, CES1, CETP, CPT1A, CPT1B, CPT2, DGAT1, DGAT2, LIPA, LIPC, LIPE, LIPF, LIPG, LPL, MGLL, MOGAT1, MOGAT2, MOGAT3,
MTTP, P4HB, PLB1, PNLIP, PNLIPRP1, PNLIPRP2, PNPLA3, PNPLA4, SLC27A1
